Organism: Mus musculus
Source: MSigDB 2026.2.Mm, GO biological process

Members (43):
- Fgfr1 (fibroblast growth factor receptor 1)
- Upf1 (UPF1 RNA helicase and ATPase)
- Tk1 (thymidine kinase 1)
- Cdk2 (cyclin dependent kinase 2)
- Ino80 (INO80 complex subunit)
- Mcm6 (minichromosome maintenance complex component 6)
- Zfp830 (zinc finger protein 830)
- Mcm3 (minichromosome maintenance complex component 3)
- Recql5 (RecQ protein-like 5)
- Rtel1 (regulator of telomere elongation helicase 1)
- E2f7 (E2F transcription factor 7)
- Mcm2 (minichromosome maintenance complex component 2)
- E2f8 (E2F transcription factor 8)
- Cdc45 (cell division cycle 45)
- Aicda (activation-induced cytidine deaminase)
- Atrx (ATRX, chromatin remodeler)
- Rad51 (RAD51 recombinase)
- Wiz (widely-interspaced zinc finger motifs)
- Dach1 (dachshund family transcription factor 1)
- Rny3 (RNA, Y3 small cytoplasmic (associated with Ro protein))
- Dna2 (DNA replication helicase/nuclease 2)
- Nuggc (nuclear GTPase, germinal center associated)
- Cdc7 (cell division cycle 7)
- Atad5 (ATPase family, AAA domain containing 5)
- Gins1 (GINS complex subunit 1)
- Brca2 (breast cancer 2, early onset)
- Senp2 (SUMO/sentrin specific peptidase 2)
- Dbf4 (DBF4 zinc finger)
- Zpr1 (ZPR1 zinc finger)
- Pcna (proliferating cell nuclear antigen)
- Mcm5 (minichromosome maintenance complex component 5)
- Pola1 (polymerase (DNA directed), alpha 1)
- Mcm7 (minichromosome maintenance complex component 7)
- Lig1 (ligase I, DNA, ATP-dependent)
- Fzr1 (fizzy and cell division cycle 20 related 1)
- Mcm4 (minichromosome maintenance complex component 4)
- Donson (downstream neighbor of SON)
- Cdk1 (cyclin dependent kinase 1)
- Fbxo5 (F-box protein 5)
- Cdt1 (chromatin licensing and DNA replication factor 1)
- Gmnn (geminin)
- Ilkap (integrin-linked kinase-associated serine/threonine phosphatase 2C)
- Zmpste24 (zinc metallopeptidase, STE24)

Gene list: GOBP_CELL_CYCLE_DNA_REPLICATION
cell cycle DNA replication
Exact source: GO:0044786
